Factor: PAPOLG (poly(A) polymerase gamma)
Species: Homo sapiens
Database: ChIP-Atlas target genes
Method: ChIP-seq peaks within 1 kb of the transcription start site, averaged over public experiments; at most 1,000 genes are listed

Genes ranked by mean peak score (340):
PGK1, MTRNR2L8, MTRNR2L2, RGPD2, RGPD1, MTRNR2L9, KMT2A, RNF187, ITGB3BP, EFCAB7, MTRNR2L10, IQCH, AAGAB, TTC33, ST3GAL2, PAIP1, NDUFS7, PRKACB, SNX12, TCEA2, LOC100287896, LIPT2, CDCA7L, DDAH1, CLPTM1L,
CDCA7, SP2, MRPS30, RPL5, RNF7, RTCA, ZNF76, FZD6, SLC35E2B, PIGC, TMSB4Y, SERBP1, PHIP, LRP6, ZNF326, ERCC6L2, RIMOC1, ATG101, GCLM, FEM1A, TMEM267, RPF1, FLCN, ATXN7L2, SLC36A4,
SLC25A24, RBMXL1, KYAT3, FBXL19, NUP133, GTF2IRD2B, RDH14, SNX16, SLC35E2A, PAXIP1, ELK4, UBN2, SPATC1L, PRKCI, ORMDL3, ARHGAP29, UCKL1, SYDE2, SH3GLB1, EIF3B, SCNM1, RABGGTB, LYSMD1, ALG10B, HENMT1,
DOHH, ABCD3, RAVER2, LRPPRC, CCDC97, AP2S1, SPATA1, PMVK, HIPK1, GNG5, DNTTIP2, TIGD5, RPL32, EEF1D, CDK17, USP1, OMA1, MED10, HMGCS1, DDX59, DAB1, XK, MTRR, FASTKD3, CSRNP2,
H3-3B, SMIM10L1, PRH1-TAS2R14, UFSP2, EXOSC3, MAP2K4, UQCRH, LRRC41, ZFAND6, SLC35D1, CTBS, CLCC1, CALCOCO1, ATXN2, PDCD6, JRK, COPS5, CTNNB1, UCHL3, SSX2IP, COMMD6, TRIP13, TCERG1, BRD9, TBCA,
STRBP, SLC5A6, PRKAA1, MAT2A, ATRAID, INKA2, HNRNPA2B1, ENDOV, DDX20, CBX3, ANKH, ABCB10, MAOA, SNAP29, PI4KA, DGAT1, ARL13B, RICTOR, GCFC2, NIPBL, DPP8, FBXO4, CYRIB, UBE3B, PGM1,
KMT2D, BZW1, B4GALT7, ANXA4, AAK1, ULK4, TONSL, PHF3, MRPS11, MRPL46, FOS, DENND1B, CEP350, ATG4C, ZBTB45, TAF9, TADA3, RAD17, OGFRL1, ARPC4-TTLL3, ARPC4, AK6, ZFAND3, USP25, THNSL1,
SRSF11, RGS10, PRPF38B, PLK2, PHRF1, MEMO1, MAP3K1, LIFR, IFRD2, GPHRB, FBXW11, CEP72, ZSCAN22, RGS2, NT5C3A, CCDC71L, CALM2, SLC30A7, SCRIB, PARP1, EXTL2, CSNK1D, SRD5A1, OXCT1, NUDT4B,
NUDT3, SMARCC1, SIRT4, SESN1, RBKS, MRPL24, GPR137, BAD, BABAM2, YPEL5, SLC39A10, PATJ, CCDC124, PPIB, NADK2, DOCK7, AHR, ZNF16, NPL, DUSP12, ZER1, SDHA, PIGX, NDFIP2, CEP19,
CCDC127, ZNF300, MTMR2, SLC71A1, KDM7A, KDM3B, SLC35A3, DPYD, CNOT6, TAF4, YY1AP1, PDE7A, MIA3, DAP3, ATL2, ZDBF2, XPR1, SMIM13, SKP1, SEC13, PPP1R13L, POLR1G, WDR3, PHF21A, LRRC58,
LPCAT1, GDAP2, DGAT2, PDXDC1, MAN1A2, ZZZ3, ZNF644, TARDBP, SLC35B3, PSIP1, COXFA4, ACADM, UNK, PKN2, FH, SPDL1, PHTF1, CCSER2, C5orf34, TARBP1, SPATA17, SELENOW, ICE1, GPATCH2, FRAT1,
DAGLA, UQCC4, AGL, TCP11L2, RTEL1, DAP, CDON, WARS2, UBQLN4, MYL12B, LAMTOR2, TBC1D16, JAK1, CCDC40, KANSL1, BOD1, ZNF451, USP30, SUGCT, MPLKIP, LYRM4, FARS2, BTBD10, USP33, OXR1,
MOB1A, COQ2, CAMSAP2, SIKE1, VPS45, PRDM15, NCOA5, HOOK1, DDX23, ZBTB4, TLCD4-RWDD3, TLCD4, POLR2A, MCUR1, FAM227A, DRAP1, CBY1, C11orf68, BUB3, RAB3IP, FRAT2, ATG16L2, PIGK, CDC42SE2, PRCC,
OSMR, FUS, CRTC2, CPLANE1, RPN2, MROH8, MOV10, CHMP4B, NR6A1, TTLL7, POLR2J3, SEC22B, HSPE1-MOB4, HSPE1, HSPD1
